# maturation of 5.8S rRNA

Organism: Arabidopsis thaliana
Source: Gene Ontology annotations
Aspect: biological process
Evidence codes: IBA biological aspect of ancestor; IMP mutant phenotype

Any process involved in the maturation of a precursor 5.8S ribosomal RNA (rRNA) molecule into a mature 5.8S rRNA molecule.

Genes annotated directly (2):
- RRP4 (ribosomal RNA processing 4): acts upstream of or within, IMP PMID:26828932
- AT2G40430 (Nop53 protein): acts upstream of or within, IMP PMID:32913045

Genes annotated directly: involved in, IBA (7):
AT1G23280, AT5G12220, AT5G59460, eIF6A, eIF6B, HEN2, MTR4

Further genes annotated to more specific terms (31):
AT2G46230 AT1G52300 AT1G26530 AT3G24080 AT1G72270 AT5G35910 AT3G15140 AT2G32415 AT5G15550 AT1G54440 AT1G15250 CER7 AT4G25730 YAO AT1G60080 AT3G16080 AT5G48240 POP1 EMB2788 AT5G14520 EMB2271 AT5G11010 AT3G53890 MEE49 PUM23
AT2G37990 AT5G22100 AT5G27700 AT5G06360 RRP45a AT2G40360

Identifier: GO:0000460
Parent terms: is a rRNA processing
Child terms with annotated genes: maturation of 5.8S rRNA from tricistronic rRNA transcript (SSU-rRNA, 5.8S rRNA, LSU-rRNA) (32)
